Gene group: SCF complex
Species: Homo sapiens
Database: HGNC gene groups
Description: Skp, Cullin, F-box containing complex (or SCF complex ) is a multi-protein E3 ubiquitin ligase complex catalyzing the ubiquitination of proteins destined for proteasomal degradation. It has important roles in the ubiquitination of proteins involved in the cell cycle and also marks various other cellular proteins for destruction.   Core Components  SCF contains three core subunits, and a number of less critical components:   F-box protein ( e.g. Cdc4 ) – Contributes to the specificity of SCF by aggregating to target proteins independently of the complex and then binding to the Skp1 component, thus allowing the protein to be brought into proximity with the functional E2 protein. The F-box is also essential in regulating SCF activity during the course of the cell-cycle. SCF levels are thought to remain constant throughout the cell-cycle. Instead, F-box affinity for protein substrates is regulated through cdk/cyclin mediated phosphorylation of target proteins.   Skp1 – Skp1 is a bridging protein and forms part of the horseshoe-shaped complex in tandem with cullin (cul1). Skp1 is essential in the recognition and binding of the F-box.   Cullin ( CUL1 ) – CUL1 forms the major structural scaffold of the SCF complex and links the skp1 domain with the Rbx1 domain.   RBX1 – Rbx1 contains a small zinc-binding domain called the RING Finger, to which the E2-ubiquitin conjugate binds, allowing the transferral of the ubiquitin to a lysine residue on the target protein.   SCF and Cell Cycle Regulation  Progression through the cell cycle in eukaryotes is regulated through synthesisdephosphorylation of cell-cycle-regulating proteins. Two ubiquitin ligases are crucial in the cell cycle. The anaphase-promoting complex or cyclosome ( APC/C ) controls the metaphase – anaphase transition when bound to its substrate-specific activating subunit Cdc20 : this complex ubiquitinylates the separase -inhibiting protein securin, paving the way for separase to break cohesin and thus separate the sister chromatids at the centromere. APC/C with another activating subunit, Cdh1, is active in G1 phase and controls levels of the mitosis-regulating B-type cyclins.  SCF controls the transitions between G1/S and G2/M phases. Two F-box-protein-bound SCF complexes (SCF- Skp2 and SCF- β-TrCP ), are most well studied among over 70 F-box proteins identified in humans. SCF-Skp2 mainly ubiquitinates and degrades cyclin-dependent kinase inhibitors (CKIs) such as p27 and p21 as well as the G1-/S-specific cyclin E, in vivo and in vitro. Therefore, SCF-Skp2 promotes cell-cycle progression and cell growth. On the other hand, SCF-βTrCP promotes proteolysis of Emi1, an APC/C-Cdh1 inhibitor, and Wee1, a Cdk1 inhibitor, in early mitosis via phosphorylation at their degron (the amino acid motif DSGXXS, where X can be any amino acid) by kinases such as Polo-like kinase 1 (Plk1) and Cdk1–cyclin B. SCF-βTrCP and APC/C control each other to regulate timely progression through the cell cycle. Lists of substrates of SCF-Skp2 and -βTrCP are still growing.  SCF and Plant Hormone Signaling  In plants, the plant hormone auxin stimulates binding of SCF-TIR1 to the AUX/IAA repressor and then the degradation of the repressor, resulting in the activation of auxin-responsive genes. The TIR1 F-box protein acts as an auxin receptor and directly links reception of auxin to degradation of the Aux/IAA proteins. TIR1 (Transport Inhibitor Response 1) belongs to AFBs (Auxin Signaling F-box proteins).   In plants, the plant hormone Jasmonate allows binding between SCF-COI1 to the JAZ transcription factor. Degradation of the JAZ transcription factor allows for the transcription of the jasmonate responsive genes. References: PMID:34445249, PMID:33536622.
Identifier: HGNC group 1171
Child terms with annotated genes: F-boxes (FBX) (72); SCF complex core subunits (3)

F-boxes (FBX) (72):
FBXW9, FBXO36, FBXW4, FBXO15, FBXO43, FBXW5, FBXW12, FBXL15, FBXO42, FBXW11, FBXL5, SKP2, FBXL3, FBXO44, FBXO6, FBXL2, FBXO31, FBXL6, FBXL21P, FBXL22, FBXW2, FBXL17, FBXO32, FBXO9, FBXO27,
FBH1, FBXL18, FBXO10, FBXO48, FBXW10, FBXL19, BTRC, FBXO38, FBXO24, FBXL14, FBXO28, FBXO7, FBXO34, ECT2L, FBXL4, FBXO22, FBXO25, FBXO16, FBXO46, FBXO8, FBXW10B, FBXL16, KDM2A, FBXO17, FBXO40,
FBXO30, FBXL12, FBXL8, FBXO41, FBXO5, FBXO45, FBXL9P, FBXO21, CCNF, FBXO47, FBXO2, FBXO33, FBXO4, FBXL7, FBXO11, FBXO39, FBXL13, FBXW7, FBXW8, FBXL20, FBXO3, KDM2B

SCF complex core subunits (3):
SKP1, CUL1, RBX1
